Organism: Macaca mulatta
Source: singleCellBase
Tissue: NA

Markers, PMID 33198269 (3):
- RGS5 (regulator of G protein signaling 5)
- CLDN5 (claudin 5)
- ATP1A2 (ATPase Na+/K+ transporting subunit alpha 2)

Cell type: Endothelial cells, NA
Papers: Methamphetamine Increases the Proportion of SIV-Infected Microglia/Macrophages, Alters Metabolic Pathways, and Elevates Cell Death Pathways:A Single-Cell Analysis
